peptidoglycan transmembrane transporter activity
Candida tropicalis MYA-3404, Gene Ontology annotations

Enables the transfer of peptidoglycans, a class of glycoconjugates found in bacterial cell walls, from one side of a membrane to the other.

Identifier: GO:0015647
Synonyms: murein transporter activity
Parent terms: is a macromolecule transmembrane transporter activity; is a carbohydrate derivative transmembrane transporter activity
Aspect: molecular function
Evidence codes: IEA electronic annotation

Genes annotated directly (1):
- CTRG_00918 (uncharacterized protein): enables, IEA
